PD210558
Homo sapiens, Probes & Drugs

Targets (7):
- ALDH1A1 (aldehyde dehydrogenase 1 family member A1): biochemical pActivity 4.6
- HPGD (15-hydroxyprostaglandin dehydrogenase): biochemical pActivity 4.45
- HSD17B10 (hydroxysteroid 17-beta dehydrogenase 10): biochemical pActivity 4.6
- KDM4E (lysine demethylase 4E): biochemical pActivity 4.55
- KMT2A (lysine methyltransferase 2A): biochemical pActivity 4.6
- MAPT (microtubule associated protein tau): biochemical pActivity 4.8
- MEN1 (menin 1): biochemical pActivity 4.6
